Gene list: PMC2819754__F1
Species: Homo sapiens
Database: Harmonizome dataset PFOCR Pathway Figure Associations 2023
Description: Transcriptional regulation of the differentiation of Th1 cells (Pathway Figure Optical Character Recognition, )
Study: PMC2819754
Link: https://pfocr.wikipathways.org/figures/PMC2819754__F1.html
Set type: pathway

Genes (8):
APC CD28 FOS IFNG JAK2 STAT1 STAT4 TYK2
